Organism: Bos taurus
Source: Gene Ontology annotations
Aspect: molecular function
Evidence codes: IEA electronic annotation

Genes annotated directly: enables, IEA (4):
- EGLN1 (egl-9 family hypoxia inducible factor 1)
- EGLN2 (egl-9 family hypoxia inducible factor 2)
- EGLN3 (egl-9 family hypoxia inducible factor 3)
- P4HTM (prolyl 4-hydroxylase, transmembrane)

GO term: hypoxia-inducible factor-proline dioxygenase activity
Catalysis of the reaction: 2-oxoglutarate + L-prolyl-[hypoxia-inducible factor alpha subunit] + O2 = CO2 + succinate + trans-4-hydroxy-L-prolyl-[hypoxia-inducible factor alpha subunit].
Identifier: GO:0160082
Synonyms: HIF prolyl hydroxylase
Parent terms: is a peptidyl-proline 4-dioxygenase activity
